Hes1 (hes family bHLH transcription factor 1)
Mus musculus, TransmiR v3, ChIP-seq

Level 1: binding at a predicted promoter (39):
mmu-mir-12192, mmu-mir-7654, mmu-mir-19b-1, mmu-mir-7671, mmu-mir-1970c, mmu-mir-20a, mmu-mir-762, mmu-mir-6939, mmu-mir-92a-1, mmu-mir-101c, mmu-mir-1231, mmu-mir-6374, mmu-mir-17, mmu-mir-18a, mmu-mir-107, mmu-mir-6896, mmu-mir-33, mmu-mir-6995, mmu-mir-8120, mmu-mir-32, mmu-mir-1946b, mmu-mir-1191b, mmu-mir-5106, mmu-mir-5620, mmu-mir-6927,
mmu-mir-497b, mmu-mir-6933, mmu-mir-7a-1, mmu-mir-721, mmu-mir-7658, mmu-mir-7022, mmu-mir-1291, mmu-mir-1901, mmu-mir-1902, mmu-mir-3092, mmu-mir-219a-1, mmu-mir-3076, mmu-mir-19a, mmu-mir-7012

Level 2: binding at a promoter supported by high-throughput data (68):
mmu-let-7i, mmu-mir-101a, mmu-mir-1192, mmu-mir-151, mmu-mir-15a, mmu-mir-16-1, mmu-mir-1843a, mmu-mir-1892, mmu-mir-1931, mmu-mir-1947, mmu-mir-1948, mmu-mir-26b, mmu-mir-29b-2, mmu-mir-29c, mmu-mir-3058, mmu-mir-3061, mmu-mir-3084-2, mmu-mir-30d, mmu-mir-326, mmu-mir-331, mmu-mir-340, mmu-mir-3473f, mmu-mir-491, mmu-mir-5123, mmu-mir-5130,
mmu-mir-5131, mmu-mir-5618, mmu-mir-5619, mmu-mir-5709, mmu-mir-6391, mmu-mir-6538, mmu-mir-664, mmu-mir-687, mmu-mir-6901, mmu-mir-6908, mmu-mir-6919, mmu-mir-6920, mmu-mir-6926, mmu-mir-6930, mmu-mir-6951, mmu-mir-6964, mmu-mir-6973b, mmu-mir-6976, mmu-mir-6979, mmu-mir-6994, mmu-mir-6996, mmu-mir-6997, mmu-mir-6999, mmu-mir-7021, mmu-mir-7031,
mmu-mir-7036b, mmu-mir-7041, mmu-mir-7042, mmu-mir-7061, mmu-mir-7063, mmu-mir-7077, mmu-mir-7078, mmu-mir-7212, mmu-mir-7238, mmu-mir-763, mmu-mir-7652, mmu-mir-7657, mmu-mir-7675, mmu-mir-7677, mmu-mir-8093, mmu-mir-8104, mmu-mir-8108, mmu-mir-877
